gallbladder neoplasm
Homo sapiens, DisGeNET, all sources

UMLS: C0016978
Class: Neoplastic Process

Score 0.3 or more (11):
- TP53 (tumor protein p53)
- ERBB2 (erb-b2 receptor tyrosine kinase 2)
- KRAS (KRas proto-oncogene, GTPase)
- KEAP1 (kelch like ECH associated protein 1)
- BCL2 (BCL2 apoptosis regulator)
- CCKAR (cholecystokinin A receptor)
- EGFR (epidermal growth factor receptor)
- ERBB3 (erb-b2 receptor tyrosine kinase 3)
- ERBB4 (erb-b2 receptor tyrosine kinase 4)
- UCHL1 (ubiquitin C-terminal hydrolase L1)
- CCAT1 (colon cancer associated transcript 1)

Score 0.1 to 0.3 (8):
ARSA, DCC, GPR35, MST1, ABCB4, PSAP, TCF4, CNTN4

Score below 0.1, mostly text-mined (32):
CDH1, CDKN2A, CYP1A1, GSTM1, TGFB1, NAT2, APOB, AXL, CDH13, CCN2, CTNNB1, CYP7A1, EGF, ESR2, GALNT3, GSTM3, GSTP1, GSTT1, IL1B, IL1RN, MGMT, MYC, NFE2L2, OGG1, ZEB1,
TNF, TOP2A, VEGFC, YAP1, SNORA21, NPTN-IT1, H3P10
